FAD binding
Homo sapiens, Gene Ontology annotations

Binding to the oxidized form, FAD, of flavin-adenine dinucleotide, the coenzyme or the prosthetic group of various flavoprotein oxidoreductase enzymes.

Identifier: GO:0071949
Synonyms: oxidized flavin adenine dinucleotide binding; oxidized flavine-adenine dinucleotide binding
Parent terms: is a flavin adenine dinucleotide binding
Aspect: molecular function
Evidence codes: IBA biological aspect of ancestor; IDA direct assay; IEA electronic annotation; IMP mutant phenotype; ISS sequence or structural similarity; TAS traceable author statement

Genes annotated directly (26):
- AGPS (alkylglycerone phosphate synthase): enables, IEA; ISS
- CYB5R3 (cytochrome b5 reductase 3): enables, IDA PMID:1400360; IDA PMID:15502298; IDA PMID:15953014; IDA PMID:20861021; 1 more
- SDHA (succinate dehydrogenase complex flavoprotein subunit A): enables, TAS
- AIFM1 (apoptosis inducing factor mitochondria associated 1): enables, IDA PMID:27178839; IBA
- DAO (D-amino acid oxidase): enables, IDA PMID:16616139; IDA PMID:19309736; IDA PMID:20521334; IDA PMID:20603179; 4 more
- PCYOX1 (prenylcysteine oxidase 1): enables, IDA PMID:11078725
- CRY2 (cryptochrome circadian regulator 2): enables, ISS; IBA; IEA
- STEAP4 (STEAP4 metalloreductase): enables, IDA PMID:30337524
- TXNRD1 (thioredoxin reductase 1): enables, IDA PMID:8577704
- ACOX1 (acyl-CoA oxidase 1): enables, IDA PMID:17603022; IEA
- MICAL3 (microtubule associated monooxygenase, calponin and LIM domain containing 3): enables, IEA; ISS
- MICAL1 (microtubule associated monooxygenase, calponin and LIM domain containing 1): enables, IDA PMID:21864500; IEA
- MMACHC (metabolism of cobalamin associated C): enables, IDA PMID:19700356; IBA
- CYBB (cytochrome b-245 beta chain): enables, IDA PMID:36413210; IDA PMID:38355798
- SQLE (squalene epoxidase): enables, IDA PMID:30626872
- NDOR1 (NADPH dependent diflavin oxidoreductase 1): enables, IDA PMID:10625700
- MICAL2 (microtubule associated monooxygenase, calponin and LIM domain containing 2): enables, IEA; ISS
- NQO2 (N-ribosyldihydronicotinamide:quinone dehydrogenase 2): enables, IDA PMID:18254726
- KDM1B (lysine demethylase 1B): enables, IDA PMID:23260659; IDA PMID:23266887
- MTRR (5-methyltetrahydrofolate-homocysteine methyltransferase reductase): enables, IDA PMID:11466310
- KMO (kynurenine 3-monooxygenase): enables, IDA PMID:29429898; IEA
- STEAP3 (STEAP3 metalloreductase): enables, IDA PMID:26205815
- PRODH (proline dehydrogenase 1): enables, IDA PMID:15662599; IBA
- DUOX1 (dual oxidase 1): enables, IDA PMID:33420071; ISS; IEA
- DDO (D-aspartate oxidase): enables, IDA PMID:20603179; IDA PMID:31914658; IEA
- QSOX1 (quiescin sulfhydryl oxidase 1): enables, IDA PMID:20211621

Genes annotated directly: enables, IEA (11):
XDH D2HGDH LDHD AOX1 ACOXL COQ6 ERO1B DHCR24 ERO1A ACOX3 ACOX2

Genes annotated directly: enables, IBA (6):
CRY1, CYB5R1, CYB5R2, MTHFR, PRODH2, SQOR
